Organism: Homo sapiens
Source: Harmonizome dataset GeneRIF Biological Term Annotations
Set type: biological term
Association: gene-biological term associations from literature-supported statements describing functions of genes
Measurement: association by literature curation

Genes (42):
AR, BAX, BCL2, BRAF, BSG, CDH1, CGB3, CLU, CXCL12, DDX1, ESR2, ETV4, FANCD2, FAS, FASLG, GJA1, GPER1, HLA-G, HMGA1, HSD17B4, KIT, KLF4, LDHAP1, LIN28A, MAGEC2,
MCFD2, NANOG, PDPN, POU2AF1, PROM1, PTEN, RB1, REG1A, RET, SOX17, SOX2, SOX8, TCL1A, TDRG1, TP53, UTF1, YBX2

Gene set: seminoma
A germinoma that has_material_basis_in cells that make sperm and eggs. (Human Disease Ontology, DOID_4440)
